# MP_INCREASED_CIRCULATING_SODIUM_LEVEL

Organism: Mus musculus
Source: MSigDB 2026.2.Mm, Mammalian Phenotype Ontology

greater than the normal concentration in the blood of this metallic element, the most plentiful extracellular ion in the body and the principal determinant of extracellular fluid volume

Members (163):
Pla2g4f, Wnk1, Rnf10, Cdh4, Scel, Duoxa2, Snapin, Wdr62, Ndfip2, Bbs7, Cfap36, Fam185a, Macir, Prdm8, Gjd4, Resp18, Slco4c1, Dntt, Camsap3, Pigh, Dlg4, Bbs10, Myo7b, Rab5a, Timm22,
Hspa4l, Cers5, Sdha, Rab40c, Zfp341, Cyb5d2, Cdh23, Lsm1, Rnf25, Slc8a3, Kcne1, Dnajc14, Dcx, Ppp1r26, Cldn19, Tmem151b, Rab20, Cep295nl, Dpy30, Slc12a1, Gys2, Ube2m, Dusp4, Fdxacb1, Moxd1,
Vsig4, Ceacam16, Slc24a5, Gar1, Pcsk4, Rps6kl1, Cast, Sesn3, Usp15, Trappc9, Chn1, Sox18, Ghr, Mybbp1a, Guca2b, Dhx30, Sval1, Actr8, Dnaja1, Carf, Anxa6, A1cf, Gmnc, Ndufs1, Atrip,
Ulk3, Ncald, Chek2, Tbc1d4, Ajap1, Rxfp2, Nacad, Bbs4, Hsf2, Dnaaf2, Zbtb4, Fbxw18, Mrps25, Slc5a2, Ccdc57, Masp1, Ccdc18, Nfat5, Gad2, Slco1b2, Fam186b, Ush1c, Syn3, Sptssa, Fbxo7,
Fam53b, Kif1b, Trarg1, Cldn13, Cdca5, Ap4e1, Syce1l, Nedd4l, Elof1, Dnajb12, Prdm5, Zbtb32, C9, Cyp2c23, Cltrn, Entpd1, Camkmt, Brms1, Sorbs2, Fam161a, Ydjc, Myo7a, Bach1, Cd84, Htr7,
Dipk1a, Cyb5d1, Gimap6, Pnmt, Itga8, Cybc1, Prep, Myl12b, Sik3, Mlx, Tenm4, Krt77, Cacna2d3, Ermp1, Tmprss15, Irf8, Mdk, Coq6, Nfatc4, H1f10, Il24, Avpr2, Ifnl3, Herc1, Nmrk2,
Slc6a3, Smoc2, Exoc4, Espnl, 4921509C19Rik, Cbx6, Jam2, Kcnj1, Htr1f, Baz2a, Slc29a3, Tex101, Slc1a1

Exact source: MP:0005633
